Organism: Xenopus laevis
Source: Gene Ontology annotations
Aspect: molecular function
Evidence codes: IEA electronic annotation

Genes annotated directly: enables, IEA (9):
dnah1.L, dnah11.L, dnah12.L, dnah14.L, dnah3.S, dnah5.L, dnah6.S, dnah9.S, dync1h1.L

GO term: minus-end-directed microtubule motor activity
A motor activity that generates movement along a microtubule toward the minus end, driven by ATP hydrolysis.
Identifier: GO:0008569
Synonyms: ATP-dependent microtubule motor activity, minus-end-directed; ATP-dependent minus-end-directed microtubule motor activity; microtubule motor activity, minus-end-directed; minus-end-directed ATP-dependent microtubule motor activity
Parent terms: is a microtubule motor activity
